Organism: Mus musculus
Source: MSigDB 2026.2.Mm, GO biological process

Members (5):
- Dcun1d1 (defective in cullin neddylation 1 domain containing 1)
- Dcun1d2 (defective in cullin neddylation 1 domain containing 2)
- Dcun1d3 (defective in cullin neddylation 1 domain containing 3)
- Dcun1d4 (defective in cullin neddylation 1 domain containing 4)
- Dcun1d5 (defective in cullin neddylation 1 domain containing 5)

Gene list: GOBP_POSITIVE_REGULATION_OF_PROTEIN_NEDDYLATION
positive regulation of protein neddylation
Exact source: GO:2000436
